Compound: Noxafil
Species: Homo sapiens
Database: DSigDB
Evidence: text mining of abstracts

Genes named with it (8):
- ATP4A (ATPase H+/K+ transporting subunit alpha): PMID 20547790, 22561586, 21611869, 21973269, 20001450, 20047485
- CDT1 (chromatin licensing and DNA replication factor 1): PMID 20921320, 21518843, 24419346, 23136913, 21420575, 20653361
- CYGB (cytoglobin): PMID 20035021, 22303909, 22141384, 24890590, 22927483, 23604141
- CYP51A1 (cytochrome P450 family 51 subfamily A member 1): PMID 24079515, 23774435, 23959322, 23147740, 20530488, 20385875
- HLP (hyperkeratosis lenticularis perstans): PMID 22564264, 20840439, 22176629, 22927483, 20481649, 21420575
- IFNG (interferon gamma): PMID 22653819, 22215361, 23541251, 23448409, 21611869, 21839897
- ITS: PMID 20662633, 21299373, 21203794, 23558007, 22982698
- SERPINF2 (serpin family F member 2): PMID 22033503, 22399183, 21549212, 22184912, 20383346
